# ABalppppaa

Organism: Caenorhabditis elegans
Source: Alliance of Genome Resources curated wild-type expression

embryonic cell

Genes expressed here (2):
- elt-6 (Transcription factor elt-6): (Nematoda Life Stage, in situ reporter) PMID:11532911
- egl-18 (Putative transcription factor egl-18): (Nematoda Life Stage, in situ reporter) PMID:11532911

Identifier: WBbt:0006526
Parent terms: is a embryonic cell
